PMC2783472__F1
Homo sapiens, Harmonizome dataset PFOCR Pathway Figure Associations 2024

Impaired DNA Damage Response - an Achilles' Heel Sensitizing Cancer to Chemotherapy and Radiotherapy (Pathway Figure Optical Character Recognition, )

Study: PMC2783472
Link: https://pfocr.wikipathways.org/figures/PMC2783472__F1.html
Set type: pathway
Association: protein-pathway associations extracted from figures in published literature
Measurement: association by literature curation

Genes (8):
RAD50, BAX, BRCA1, MRE11, H2AX, MDM2, ATM, E2F1
